Organism: Homo sapiens
Source: Harmonizome dataset HPO Gene-Disease Associations
Set type: phenotype
Association: gene-phenotype associations by mapping disease genes to disease phenotypes
Measurement: association by data aggregation

Genes (511):
ETHE1, FANCM, IGF1R, ARFGEF2, TMEM165, TGFBR2, IKBKB, HSD11B2, SMPD1, RBBP8, B4GALT7, ADA, KIF7, GDNF, MALT1, NDUFS2, ALAD, TGFB1, FGD1, FANCB, TMPRSS15, NOD2, NDUFB9, GNPAT, IGF1,
MVK, FANCG, POLG, MEFV, AIMP1, TAFAZZIN, MT-TQ, HSD3B7, NOTCH2, UMPS, COL12A1, HLA-DRB1, RET, ZNF335, DOLK, AKT1, LPIN2, MC2R, PRKAR1A, HCFC1, AVP, DNM2, G6PC3, SARS2, KRT1,
JPH3, RAG1, COG1, PTF1A, IL12B, MLH3, NTNG1, MT-ND4, FOXG1, CPAP, NDUFS1, TLR4, PCCB, COL6A2, JAK2, ELAC2, POR, MT-TS2, SELENON, NRTN, CYP19A1, LAMB3, SUCLA2, ALG3, PTPN3,
SMAD4, DNM1L, TYMP, PEX7, GJB4, PTDSS1, RAG2, MED12, ECE1, JAGN1, CYP27B1, BTK, CYP11B2, ERCC2, PRTN3, MPL, PMS2, IL21, ZMPSTE24, COX4I2, RPS6KA3, ALDH18A1, AK2, SLC17A5, BCS1L,
ERCC1, COX14, SKIC3, PCCA, AQP2, VPS13B, DNMT3B, PTPN22, CDKL5, SOX9, VIPAS39, CCND1, MT-TS1, SNX10, MT-TW, CYP7B1, MTO1, ADAT3, YARS2, PIK3R1, MECP2, FANCL, SDHA, POU6F2, SLC12A1,
TACO1, PTEN, PET100, SETBP1, SLC6A8, NUBPL, NDUFAF2, TMEM216, MMAA, RAB33B, FAM111A, ASXL1, LRBA, CDT1, CYP24A1, VPS33B, TRPV4, SLC5A1, PMS1, GALC, GATA2, DDOST, CREBBP, DNA2, NME1,
MT-ND6, NDN, L1CAM, THPO, FANCF, MT-TF, ATRIP, HSD17B4, NEUROG3, NFU1, BRCA1, CFTR, SBDS, NEB, FANCD2, ST3GAL5, PLP1, CNTN1, CTLA4, DIS3L2, MSH2, OCRL, BCL2, FOXP1, HSPG2,
NDUFAF6, ORAI1, ACO2, CLCNKB, MSH6, BIRC3, HLCS, B3GALT6, ALPL, BCAP31, AP1S2, COX15, CASP8, EARS2, DGUOK, LRRFIP2, CIITA, FTO, FANCI, CEP152, RBCK1, NDUFAF1, UBE3B, IGHM, ATPAF2,
NDUFA10, BMP1, DPM1, KANSL1, MT-ND5, FANCE, HOXD13, SLC52A2, RFXAP, HLA-DPB1, TRAC, LMNA, HADHB, SCNN1A, CTNS, GCDH, HLA-DQB1, BRCA2, FLNA, UBR1, TSHR, PRSS1, ORC4, POLG2, SLC46A1,
NR3C2, ACTB, ASAH1, NDUFA2, DPYD, CLCNKA, PMM2, PDX1, INS, PYCR1, BANF1, KDM6A, FBXL4, RAD51C, ABCA3, CPS1, NDUFAF4, NSDHL, AGPS, ABCD3, GCK, SLX4, STAT4, PDHA1, NDUFS8,
PEX5, BUB1B, ACADS, HLA-B, NAGS, ABCB11, HPD, MPV17, MTRR, EMG1, NDUFV1, TCIRG1, CDC6, FANCA, MT-ND1, EPCAM, ERCC3, EBP, SPINK5, SMARCA2, GATM, SUCLG1, MRPS16, KRAS, COG6,
ZAP70, ATP6V0A4, ZNF592, MTR, RFXANK, STAMBP, EPHX1, IL10, HMBS, COX6B1, DOK7, MMAB, NDUFAF5, EDNRB, MTRFR, RRM2B, TMEM70, SERAC1, SLC26A3, SLC9A6, GJB3, PLA2G6, OTC, CCDC8, FGFR1,
COX10, PTS, MPI, SNCA, AARS2, LBR, JAK3, NDUFS3, DHCR7, NBN, GK, SIL1, NDUFA9, ATR, SLC25A15, ASNS, DSP, GNPTAB, ZFP57, MCCC1, ERCC6, CD79A, RPS19, MT-CO2, MYH3,
ADK, SLC4A1, AHCY, BAAT, COL6A3, AVPR2, NDUFS6, C4A, NDUFB3, AMER1, AUH, TCN2, LTC4S, ANOS1, CD96, MGAT2, SLC39A4, SCNN1G, PEX13, BSND, IL21R, NDUFA11, KMT2A, COG4, NSUN2,
MMACHC, RAB3GAP1, PRF1, LRPPRC, DCLRE1C, PIK3CA, FAH, MED17, GPIHBP1, LMBRD1, RIN2, RNU4ATAC, SLC10A2, AKR1D1, STT3B, LCK, PCNT, COL1A1, TJP2, CEP57, COL7A1, ERCC4, LAMC2, CUL4B, TET2,
GALT, NDUFS7, LAMA3, DCTN1, NDUFS4, SCNN1B, STING1, IL23R, GBE1, CASK, CYP2R1, RAPSN, GTF2H5, DYNC2I1, PNP, MCEE, CLDN16, RIT1, SFTPB, HRAS, SLC22A5, ORC6, CBS, IRF8, GBA1,
ALDOB, AHDC1, H19, IL12RB2, ORC1, SKIC2, CD3D, KCNJ1, RARS2, NEXMIF, MT-CO1, FIG4, PALB2, ASL, BCL6, ACTA1, CUL7, BRAF, FOXRED1, TPM3, MRPL3, COL1A2, CD3G, NPHS1, MLX,
B3GLCT, SLC34A3, SLC7A7, NNT, TRIM37, NDUFAF3, ACSF3, FH, MAFB, NDP, PTPN11, SLC25A13, SLC52A3, MT-CO3, PSMB8, AMACR, VPS45, GRIA3, PRNP, NDUFV2, NDUFA12, VPS13A, LYRM4, SURF1, NR0B1,
PEX1, MT-TL1, BMPR1A, EPG5, COL6A1, NDUFA1, LIPA, INSR, VDR, MEGF10, SAR1B, ABCC8, SFTPC, BMP4, MLH1, RBM10, NUP62, EDN3, EWSR1, NFIX, RFX5, ATM, GLYCTK, SNAP29, MT-TH,
POC1A, COA5, KRT10, FASTKD2, FANCC, PEX12, ATP6V0A2, ASS1, CAVIN1, KCNJ11, IGHMBP2, COX20, GATA4, SLC2A2, PNPO, F5, ATP8B1, CASR, BRIP1, GALE, DHCR24, GATA6, DYRK1A, RHBDF2, MMUT,
STT3A, IL2RG, THRB, OCLN, HADHA, TGFB3, SNRPN, WT1, JAG1, MAGEL2, CA12

Gene set: decreased body weight
Link: http://compbio.charite.de/hpoweb/showterm?id=HP:0004325
